Organism: Mus musculus
Source: miEAA, GO Annotations indirect mature

microRNAs (16):
mmu-miR-10a-5p, mmu-miR-10b-5p, mmu-miR-1195, mmu-miR-1199-5p, mmu-miR-298-5p, mmu-miR-3064-5p, mmu-miR-3082-5p, mmu-miR-3085-3p, mmu-miR-3089-5p, mmu-miR-338-3p, mmu-miR-339-5p, mmu-miR-363-5p, mmu-miR-706, mmu-miR-709, mmu-miR-759, mmu-miR-876-5p

microRNA set: 3 iron, 4 sulfur cluster binding (GO:0051538)
